Organism: Homo sapiens
Source: Harmonizome dataset CCLE Cell Line Gene Mutation Profiles
Set type: cell line
Association: gene-cell line associations by mutation of gene in cell line
Measurement: gene mutation by hybrid capture sequencing

Genes (93):
- NCOA3 (nuclear receptor coactivator 3)
- MAP2K1 (mitogen-activated protein kinase kinase 1)
- DNAH8 (dynein axonemal heavy chain 8)
- CASP8 (caspase 8)
- TNN (tenascin N)
- CEP43 (centrosomal protein 43)
- RBPJ (recombination signal binding protein for immunoglobulin kappa J region)
- SLK (STE20 like kinase)
- STAT5B (signal transducer and activator of transcription 5B)
- STK31 (serine/threonine kinase 31)
- SEPTIN9 (septin 9)
- GOLGA5 (golgin A5)
- PGR (progesterone receptor)
- CDKL4 (cyclin dependent kinase like 4)
- CXCL12 (C-X-C motif chemokine ligand 12)
- PIP4K2A (phosphatidylinositol-5-phosphate 4-kinase type 2 alpha)
- RPGRIP1 (RPGR interacting protein 1)
- ITPR2 (inositol 1,4,5-trisphosphate receptor type 2)
- ILK (integrin linked kinase)
- GUCY2C (guanylate cyclase 2C)
- TFEB (transcription factor EB)
- RB1 (RB transcriptional corepressor 1)
- MYO3A (myosin IIIA)
- AURKC (aurora kinase C)
- PMS2 (PMS1 homolog 2, mismatch repair system component)
- PIKFYVE (phosphoinositide kinase, FYVE-type zinc finger containing)
- RECQL4 (RecQ like helicase 4)
- MAP3K14 (mitogen-activated protein kinase kinase kinase 14)
- CNTN6 (contactin 6)
- FANCE (FA complementation group E)
- SPTAN1 (spectrin alpha, non-erythrocytic 1)
- NCAM1 (neural cell adhesion molecule 1)
- NR1H2 (nuclear receptor subfamily 1 group H member 2)
- CSF2 (colony stimulating factor 2)
- FGFR3 (fibroblast growth factor receptor 3)
- UBE2O (ubiquitin conjugating enzyme E2 O)
- ETV1 (ETS variant transcription factor 1)
- EPHB4 (EPH receptor B4)
- LRP2 (LDL receptor related protein 2)
- ADAM17 (ADAM metallopeptidase domain 17)
- MAP3K1 (mitogen-activated protein kinase kinase kinase 1)
- NPR1 (natriuretic peptide receptor 1)
- HSPA4 (heat shock protein family A (Hsp70) member 4)
- SLC22A3 (solute carrier family 22 member 3)
- HLF (HLF transcription factor, PAR bZIP family member)
- CLTCL1 (clathrin heavy chain like 1)
- GRIK1 (glutamate ionotropic receptor kainate type subunit 1)
- PIK3C2G (phosphatidylinositol-4-phosphate 3-kinase catalytic subunit type 2 gamma)
- NEK3 (NIMA related kinase 3)
- CARD11 (caspase recruitment domain family member 11)
- CHD1 (chromodomain helicase DNA binding protein 1)
- MAML2 (mastermind like transcriptional coactivator 2)
- KLK7 (kallikrein related peptidase 7)
- MAML3 (mastermind like transcriptional coactivator 3)
- EML4 (EMAP like 4)
- MSH3 (mutS homolog 3)
- AKAP12 (A-kinase anchoring protein 12)
- AKAP9 (A-kinase anchoring protein 9)
- TRIM33 (tripartite motif containing 33)
- KIAA1549 (KIAA1549)
- MGA (MAX dimerization protein MGA)
- RPS6KL1 (ribosomal protein S6 kinase like 1)
- ACOXL (acyl-CoA oxidase like)
- PAX3 (paired box 3)
- ALPK2 (alpha kinase 2)
- MTMR11 (myotubularin related protein 11)
- ADAMTS20 (ADAM metallopeptidase with thrombospondin type 1 motif 20)
- CDC42BPB (CDC42 binding protein kinase beta)
- NUP214 (nucleoporin 214)
- RAD51B (RAD51 paralog B)
- DYRK2 (dual specificity tyrosine phosphorylation regulated kinase 2)
- CNTRL (centriolin)
- ADAM28 (ADAM metallopeptidase domain 28)
- TRRAP (transformation/transcription domain associated protein)
- CHIC2 (cysteine rich hydrophobic domain 2)
- TP53 (tumor protein p53)
- PDK1 (pyruvate dehydrogenase kinase 1)
- MAP3K7 (mitogen-activated protein kinase kinase kinase 7)
- FLI1 (Fli-1 proto-oncogene, ETS transcription factor)
- VEGFC (vascular endothelial growth factor C)
- MAP3K11 (mitogen-activated protein kinase kinase kinase 11)
- HNF1A (HNF1 homeobox A)
- GRIA3 (glutamate ionotropic receptor AMPA type subunit 3)
- PTPRD (protein tyrosine phosphatase receptor type D)
- NPM1 (nucleophosmin 1)
- TTN (titin)
- EDN1 (endothelin 1)
- WLS (Wnt ligand secretion mediator)
- WDHD1 (WD repeat and HMG-box DNA binding protein 1)
- PIP4K2C (phosphatidylinositol-5-phosphate 4-kinase type 2 gamma)
- PRKDC (protein kinase, DNA-activated, catalytic subunit)
- FN1 (fibronectin 1)
- LRP1B (LDL receptor related protein 1B)

Set: CPCN
disease: carcinoma, small cell (Cell Line Ontology, CLO_0002602)
